inter-parietal joint
Danio rerio, ZFIN single-gene phenotypes, by affected structure or process

Fibrous joint connecting the parietal bones.

Identifier: ZFA:0005607
Parent terms: is a fibrous joint; part of cranial vault
Aspect: zebrafish anatomy

Genes whose perturbation gives this phenotype (1):
- cyp26b1 (cytochrome P450 family 26 subfamily B member 1): (extracellular matrix decreased amount) cyp26b1<t24295/t24295> ZDB-PUB-111111-5; (open) cyp26b1<t24295/t24295> ZDB-PUB-111111-5
